microRNA set: RPL36
Species: Homo sapiens
Database: miEAA, NPInter precursor

microRNAs (3):
- hsa-mir-24-1
- hsa-mir-320a
- hsa-mir-6838
